Relations of Homo sapiens FAM120A in MSigDB transcription factor motif sets, through Pathway Commons

FAM120A has its expression controlled by ELK1; NR3C1; PAX4.